Organism: Mus musculus
Source: Mouse Genome Informatics, Mammalian Phenotype annotations of single-gene genotypes

Genes whose perturbation gives this phenotype (9):
- Vav3 (vav guanine nucleotide exchange factor 3): Vav3<tm1Xrb>/Vav3<tm1Xrb> PMID:16767097
- Hsf2bp (heat shock transcription factor 2 binding protein): Hsf2bp<tm1a(EUCOMM)Hmgu>/Hsf2bp<tm1a(EUCOMM)Hmgu>
- Aplnr (apelin receptor): Aplnr<tm1Dgen>/Aplnr<tm1Dgen> PMID:19578099
- Wnt3a (WNT family member 3A): Wnt3a<tm1Amc>/Wnt3a<vt> PMID:8595882
- Trpv1 (transient receptor potential cation channel, subfamily V, member 1): Trpv1<tm1Jul>/Trpv1<tm1Jul> PMID:12161756
- Pcca (propionyl-Coenzyme A carboxylase, alpha polypeptide): Pcca<tm1Tmiy>/Pcca<tm1Tmiy> PMID:11461925
- Aldh2 (aldehyde dehydrogenase 2, mitochondrial): Aldh2<tm1a(EUCOMM)Wtsi>/Aldh2<tm1a(EUCOMM)Wtsi>
- Slc3a1 (solute carrier family 3, member 1): Slc3a1<tm1Jat>/Slc3a1<tm1Jat> PMID:19484501
- Plxnb2 (plexin B2): Plxnb2<tm1a(EUCOMM)Wtsi>/Plxnb2<+>

Further genes annotated to more specific terms (138):
Slc2a9, Nphp1, Uox, Vdr, Kcnma1, Slc12a3, Cep290, Wwtr1, Aprt, Clcnka, Ctsa, Bsnd, Ncoa3, Zscan10, Avp, Ilk, Trpv5, Upk2, Mas1, Slc26a7, Fbn1, Oit3, Nedd4l, Upk3a, Scarb2,
Slc38a2, Agt, Ptger1, Cyp4a10, Mafb, Cdk4, Cln3, Pik3c2a, p23-ST1, Gpr4, Drd2, Kcnj1, Psap, Nmnat2, Myh11, Mirc33, Pi4k2a, Cybb, Tac1, Cyp11b2, Adcy6, Dst, Akr1b1, Slc4a5, Ins2,
Ace, Clcn5, Ren1, Mmut, Lep, Coro1c, Insl5, Actg2, Afmid, Bcat2, Scnn1g, Scd1, urehr1, Atp6v0a4, Adamts1, Kcnj10, Podxl, Slc4a1, Col4a1, Tfcp2l1, Vav2, Col4a4, Drd3, Npr3, Kcnk1,
Os, Mtss1, Cisd2, Htr3a, Ptprc, Gm26330, Grn, Slc4a11, Mocs2, Irs2, Hprt1, Pttg1, Aqp2, Hpse2, Agtrap, Gcg, Mmp17, Chrna3, Wnk4, Hsd11b2, Slc12a1, Cd63, Sctr, Cldn2, F2r,
Adm, Bbs10, Id2, Cltrn, Aqp3, Glis2, Lin7c, Hnf1a, Arhgdia, Thra, Mpv17, Col4a3, Agtr1a, Slc16a10, Tgfb1, Slc14a2, Phex, Wnk1, Slc14a1, Slc5a2, Trpv4, Braf, Gdf15, Fxyd4, Naglu,
Kctd1, Pou3f3, Scube3, Atp6ap2, Neu1, Avpr2, Magi2, Nlrp6, Aga, Umod, Clcnkb, Mirc29, Lepr

Phenotype: abnormal urination
anomaly in the process in which parasympathetic nerves stimulate the bladder wall muscle to contract resulting in the expulsion of urine from the body
Identifier: MP:0001756
Synonyms: abnormal micturition
Parent terms: is a abnormal renal/urinary system physiology
Child terms with annotated genes: abnormal urination pattern (7); polyuria (86); urinary incontinence (9); ischuria (7); increased urine flow rate (6); decreased urine flow rate (4); decreased urine output (31)
